Open wound or laceration of eye or eyelid
Homo sapiens, Enrichr library PheWeb 2019

Set type: genes mapped to variants associated with a trait
Resource: http://pheweb.sph.umich.edu/

Genes (13):
ADA2, ADAMTS18, ANKRD55, B3GNT2, CNTN5, GABRG2, LINC01600, MDGA2, PTPRD, SH3GL3, SNX13, STIM2, TSGA10
